Organism: Canis lupus familiaris
Source: Gene Ontology annotations
Aspect: cellular component
Evidence codes: IBA biological aspect of ancestor; IEA electronic annotation

Genes annotated directly (5):
- CASK (calcium/calmodulin dependent serine protein kinase): part of, IEA
- LBR (lamin B receptor): is active in, IEA
- LMNA (lamin A/C): is active in, IBA; IEA | located in, IEA
- LMNB1 (lamin B1): is active in, IBA; IEA | located in, IEA
- LMNB2 (lamin B2): is active in, IBA | located in, IEA

Genes annotated directly: located in, IEA (4):
- FAM111B (FAM111 trypsin like peptidase B)
- PCNA
- HLCS (holocarboxylase synthetase)
- SUV39H1 (SUV39H1 histone lysine methyltransferase)

Further genes annotated to more specific terms (1):
- LMNTD2 (lamin tail domain containing 2)

GO term: nuclear lamina
The fibrous, electron-dense layer lying on the nucleoplasmic side of the inner membrane of a cell nucleus, composed of lamin filaments. The polypeptides of the lamina are thought to be concerned in the dissolution of the nuclear envelope and its re-formation during mitosis. The lamina is composed of lamin A and lamin C filaments cross-linked into an orthogonal lattice, which is attached via lamin B to the inner nuclear membrane through interactions with a lamin B receptor, an IFAP, in the membrane.
Identifier: GO:0005652
Parent terms: is a cellular anatomical structure; part of nuclear envelope; part of nuclear periphery
Child terms with annotated genes: lamin filament (3)
